# ZBTB48

Organism: Homo sapiens
Source: miEAA, TransmiR Transcription factors precursor

microRNAs (142):
- hsa-mir-5009
- hsa-mir-3064
- hsa-mir-3141
- hsa-mir-9986
- hsa-mir-7106
- hsa-mir-4796
- hsa-mir-3619
- hsa-mir-8485
- hsa-mir-2052
- hsa-mir-5704
- hsa-mir-301a
- hsa-mir-3654
- hsa-mir-6734
- hsa-mir-584
- hsa-mir-98
- hsa-mir-3614
- hsa-mir-8078
- hsa-mir-26b
- hsa-mir-4706
- hsa-mir-486-1
- hsa-mir-8085
- hsa-mir-19a
- hsa-mir-4477b
- hsa-mir-1302-11
- hsa-mir-4522
- hsa-mir-151a
- hsa-mir-3648-2
- hsa-mir-20a
- hsa-mir-1302-9
- hsa-mir-625
- hsa-mir-1178
- hsa-mir-18a
- hsa-let-7f-2
- hsa-mir-17
- hsa-mir-1908
- hsa-mir-568
- hsa-mir-3613
- hsa-mir-553
- hsa-mir-10522
- hsa-mir-3194
- hsa-mir-5047
- hsa-mir-4438
- hsa-mir-4470
- hsa-mir-153-1
- hsa-mir-491
- hsa-mir-1302-2
- hsa-mir-4677
- hsa-mir-7856
- hsa-mir-6859-1
- hsa-mir-4741
- hsa-mir-664a
- hsa-mir-3650
- hsa-mir-4503
- hsa-mir-454
- hsa-mir-1302-3
- hsa-mir-92a-1
- hsa-mir-1296
- hsa-mir-1268b
- hsa-mir-616
- hsa-mir-3674
- hsa-mir-5585
- hsa-mir-4315-2
- hsa-mir-7976
- hsa-mir-4458
- hsa-mir-19b-1
- hsa-mir-10397
- hsa-mir-9718
- hsa-mir-6884
- hsa-mir-422a
- hsa-mir-6866
- hsa-mir-4315-1
- hsa-mir-9898
- hsa-mir-1255a
- hsa-mir-3942
- hsa-mir-4764
- hsa-mir-6825
- hsa-mir-8075
- hsa-mir-626
- hsa-mir-582
- hsa-mir-663a
- hsa-mir-4730
- hsa-mir-6726
- hsa-mir-6854
- hsa-mir-3678
- hsa-mir-5094
- hsa-mir-6868
- hsa-mir-196b
- hsa-mir-1302-10
- hsa-mir-4683
- hsa-mir-12130
- hsa-mir-548d-1
- hsa-mir-5584
- hsa-mir-3605
- hsa-mir-659
- hsa-mir-4285
- hsa-mir-6844
- hsa-mir-4737
- hsa-mir-92b
- hsa-mir-562
- hsa-mir-3121
- hsa-mir-5697
- hsa-mir-3692
- hsa-mir-1255b-2
- hsa-mir-1301
- hsa-mir-3913-1
- hsa-mir-5586
- hsa-mir-548al
- hsa-mir-6505
- hsa-mir-6877
- hsa-mir-7-3
- hsa-mir-2277
- hsa-mir-1291
- hsa-mir-577
- hsa-mir-658
- hsa-mir-10392
- hsa-mir-6853
- hsa-mir-6874
- hsa-mir-4744
- hsa-mir-7161
- hsa-mir-5682
- hsa-mir-3680-1
- hsa-mir-3128
- hsa-mir-8066
- hsa-mir-1179
- hsa-mir-1294
- hsa-mir-6762
- hsa-mir-1281
- hsa-mir-4267
- hsa-mir-6879
- hsa-mir-589
- hsa-mir-146b
- hsa-mir-6852
- hsa-mir-10396a
- hsa-mir-4515
- hsa-mir-7110
- hsa-mir-583
- hsa-mir-4751
- hsa-mir-9-3
- hsa-mir-8077
- hsa-mir-6736
- hsa-mir-499a
- hsa-mir-4434
